SCT (Homo sapiens): relations recorded in curated interaction databases

SCT interacts with HGS (IntAct/BioGRID) [PMID 32296183]; HOXA1 (IntAct/BioGRID) [PMID 32296183]; MEIS2 (IntAct/BioGRID) [PMID 32296183]; MEP1A (HPRD) [PMID 11278902]; MEP1B (HPRD) [PMID 11278902]; SCTR (BioGRID/HPRD) [PMID 8579602, 9440501]; USHBP1 (IntAct/BioGRID) [PMID 32296183]; VIPR1 (BioGRID/HPRD) [PMID 12133828].